MDAMB361 BREAST
Homo sapiens, Enrichr library Cancer Cell Line Encyclopedia

Set type: genes highly expressed in a cancer cell line relative to other lines
Resource: https://portals.broadinstitute.org/ccle/home

Genes (109):
AMBP ANKRD30B BPIFB1 SPDEF ELAPOR1 CALML5 DDX5 GSTA3 BRINP2 HID1 LRRC46 SRP68 TFF3 ABCA12 FER1L4 CAPN13 MAGEA8 MSMB AKR1C4 LOC100288198 TFF1 NHERF1 MMEL1 NXPH1 TRIL
FAM3B PGBDF PIP CNTNAP2 TMEM86A ERBB2 LTF PHEX LINC02880 TCN1 TAT ACE TGFB3 SCGB1D2 LOC388882 ZNF821 DALRD3 TFPT ALOX15B FTSJ3 CLDN9 TFAP2B TRPV6 CYB561 DNASE1
TEX2 MUCL1 SPTSSB CXCL17 DHRS2 ACOX1 SRARP LINC00589 CACNG4 OSTCP1 UGT2B15 SYTL5 RHPN1-AS1 PP14571 FAM47A PRODH CLCA2 DNAI1 CAPN9 CHRM1 TINCR RABEP2 ALDH3B2 ZNF19 LOC254559
OTOR KRT86 NAT9 MUC6 ZNF652 ST6GALNAC2 LMX1B STARD3 CYP4Z2P ESR1 MEPE C9orf152 SLC25A18 UNK CCDC47 PGAP3 MYBPC1 MIEN1 CYP2A6 CDYL2 ACOT6 EOLA2 PRLR MPHOSPH6 CYP2B7P
PADI2 ZDHHC8BP LRRC75B MTSS2 SCGB2A2 FMOD CPAMD8 GREB1 MYRFL
